apraxia
Rattus norvegicus, Rat Genome Database disease ontology annotations

An agnosia that is a loss of the ability to map out physical actions in order to repeat them in functional activities.

Identifier: DOID:0060135
Synonyms: apraxia of phonation; apraxias; articulatory apraxia; Articulatory Dyspraxia; articulatory dyspraxias; CAS
Parent terms: is a agnosia; is a Psychomotor Disorders
Child terms with annotated genes: early-onset ataxia with oculomotor apraxia and hypoalbuminemia (3); spinocerebellar ataxia with axonal neuropathy 2 (2); ataxia-oculomotor apraxia 3 (1); Wieacker-Wolff syndrome (1); ocular motor apraxia, Cogan type (1); ataxia-oculomotor apraxia 4 (1); speech-language disorder-1 (3); gait apraxia (2); Alzheimer's Disease, Familial, 3, with Spastic Paraparesis and Apraxia (2); NEURODEVELOPMENTAL DISORDER WITH INTENTION TREMOR, PYRAMIDAL SIGNS, DYSPRAXIA, AND OCULAR ANOMALIES (1); Rolandic Epilepsy, Mental Retardation, and Speech Dyspraxia, Autosomal Dominant (1); ROLANDIC EPILEPSY, INTELLECTUAL DISABILITY, AND SPEECH DYSPRAXIA, X-LINKED (1)
Evidence codes: ISO sequence orthology

Genes annotated directly (19):
- Ebf3 (EBF transcription factor 3): ISO from ClinVar PMID:25741868
- Arfgef1 (ARF guanine nucleotide exchange factor 1): ISO from ClinVar PMID:25741868
- Kat6a (lysine acetyltransferase 6A): ISO from ClinVar PMID:17374998
- Foxp2 (forkhead box P2): ISO from ClinVar PMID:11586359; ISO from CTD PMID:17033973
- Aars2 (alanyl-tRNA synthetase 2, mitochondrial): ISO from ClinVar PMID:25741868
- Arsa (arylsulfatase A): ISO from ClinVar PMID:11777924
- Brat1 (BRCA1-associated ATM activator 1): ISO from ClinVar PMID:22279524
- Cacna1h (calcium voltage-gated channel subunit alpha1 H): ISO from ClinVar PMID:25741868
- Psen1 (presenilin 1): ISO from ClinVar PMID:10441572
- Nono (non-POU domain containing, octamer-binding): ISO from ClinVar PMID:25741868
- Surf1 (SURF1, cytochrome c oxidase assembly factor): ISO from ClinVar PMID:10443880
- Bcl11a (BCL11 transcription factor A): ISO from CTD PMID:27120335
- Cul4b (cullin 4B): ISO from ClinVar PMID:17236139
- Iqsec2 (IQ motif and Sec7 domain ArfGEF 2): ISO from ClinVar PMID:25741868
- Hgsnat (heparan-alpha-glucosaminide N-acetyltransferase): ISO from ClinVar PMID:25741868
- Ttc19 (tetratricopeptide repeat domain 19): ISO from ClinVar PMID:25741868
- Kif13a (kinesin family member 13A): ISO from ClinVar PMID:25741868
- Ywhaz (tyrosine 3-monooxygenase/tryptophan 5-monooxygenase activation protein, zeta): ISO from ClinVar PMID:25741868
- Chrnb1 (cholinergic receptor nicotinic beta 1 subunit): ISO from ClinVar PMID:17576681

Genes annotated directly: ISO from ClinVar (5):
- Herc1 (HECT and RLD domain containing E3 ubiquitin protein ligase family member 1)
- Mrtfb (myocardin related transcription factor B)
- Chd8 (chromodomain helicase DNA binding protein 8)
- Cux1 (cut-like homeobox 1)
- Ankrd11 (ankyrin repeat domain 11)

Further genes annotated to more specific terms (15):
- Apoe (apolipoprotein E)
- Aptx (aprataxin)
- Cdh18 (cadherin 18)
- Ercc4 (ERCC excision repair 4, endonuclease catalytic subunit)
- Grin2a (glutamate ionotropic receptor NMDA type subunit 2A)
- Pik3r5 (phosphoinositide-3-kinase, regulatory subunit 5)
- Pnkp (polynucleotide kinase 3'-phosphatase)
- Polr2a (RNA polymerase II subunit A)
- Setx (senataxin)
- Smg9 (SMG9 nonsense mediated mRNA decay factor)
- Srpx2 (sushi-repeat-containing protein, X-linked 2)
- Sufu (SUFU negative regulator of hedgehog signaling)
- Trpv4 (transient receptor potential cation channel, subfamily V, member 4)
- Tuba1a (tubulin, alpha 1A)
- Zc4h2 (zinc finger C4H2-type containing)
